# mexiletine

Organism: Homo sapiens
Source: DrugCentral

Targets (15):
- SCN4A (sodium voltage-gated channel alpha subunit 4): blocker; mechanism of action; pIC50 4.38; ion channel
- SCN4B (sodium voltage-gated channel beta subunit 4): ion channel
- SCN10A (sodium voltage-gated channel alpha subunit 10): blocker; mechanism of action; pIC50 4.25; ion channel
- HCN4 (hyperpolarization activated cyclic nucleotide gated potassium channel 4): pIC50 3.51; ion channel
- KCNK3 (potassium two pore domain channel subfamily K member 3): pIC50 4.01; ion channel
- SLC22A2 (solute carrier family 22 member 2): pIC50 4.26; transporter
- SCN3B (sodium voltage-gated channel beta subunit 3): ion channel
- SCN1B (sodium voltage-gated channel beta subunit 1): ion channel
- SCN9A (sodium voltage-gated channel alpha subunit 9): blocker; mechanism of action; pKi 4.89; ion channel
- SCN5A (sodium voltage-gated channel alpha subunit 5): blocker; mechanism of action; pIC50 4.53; ion channel
- HTR2B (5-hydroxytryptamine receptor 2B): pKi 6.14; gpcr
- SCN2B (sodium voltage-gated channel beta subunit 2): ion channel
- SCN1A (sodium voltage-gated channel alpha subunit 1): pIC50 4.96; ion channel
- SCN2A (sodium voltage-gated channel alpha subunit 2): blocker; mechanism of action; pIC50 5.54; ion channel
- KCNH2 (potassium voltage-gated channel subfamily H member 2): pIC50 5; ion channel
